Organism: Mus musculus (genes given as human orthologs)
Source: Harmonizome dataset Allen Brain Atlas Adult Mouse Brain Tissue Gene Expression Profiles
Set type: tissue
Association: gene-tissue associations by differential expression of gene across tissues
Measurement: gene expression by in situ hybridization

High expression (1644):
FHIT, BHLHE23, FBXO43, NMD3, SRSF11, COQ9, ACER1, BLVRB, FOXO3, RLF, RNF214, CSNK2A1, CDC27, RNASEH1, MRPL35, SINHCAF, CRYBB1, EMP2, MAP3K19, DDX19A, FAAP24, PCDHB15, CLIP1, GAPVD1, UBL3,
KIAA0319, SEMA3G, APP, LAT, OR52H1, PTK2, IL13, B4GALT6, CDK10, COG4, PAWR, ZIC4, SBNO1, XAB2, CEBPD, ABHD14A, CD8A, MTFR1L, VTI1A, ACAD10, ZNF692, NME7, GPAM, HACL2, CACNG2,
MYO1B, CHD3, PP2D1, EFNA5, UBA3, RABEPK, CDK9, CBFA2T2, HPS6, ULBP1, POLR2H, CDK11A, QTMAN, DBR1, SRFBP1, BRD7, CBR3, ATXN2, EPS8L3, FBXO46, PDE6D, EXOC1, LRWD1, MRPL58, FIZ1,
MCM3AP, MAN2A1, PRICKLE2, POLR3C, NCOA1, KRT77, AGPAT1, ABCA3, MAGEH1, AK1, CA11, ANK3, NAXE, CHAC2, TGM4, ERO1A, LYSET, PSMB3, RPF2, DHRS7C, SKAP2, IFFO2, RC3H1, DCTN6, CILK1,
CDK15, NRF1, TP53I11, IRX6, PCSK7, ZDHHC8, MDGA1, LMTK2, ADRM1, EIPR1, ELOA, NOC4L, TRAM1L1, GIPR, IMMP2L, CLEC4F, RBCK1, TOE1, POU3F2, CYTIP, CD207, WNT9A, BANP, RANBP9, TNR,
UPF3A, ERCC6L2, PAK6, TMEM109, MRPL51, NUDT5, PSME3IP1, ADAM2, OSGEP, CRY2, DACT2, CNOT10, ARID5A, NOXA1, EGLN1, SETD2, TFAM, NOP2, BICDL2, CLP1, SRGAP3, RAPH1, RAD51, VPS37B, THPO,
DNAJC6, UTP25, RIPOR1, OPN1SW, ZNF280B, ERF, KPNA1, HABP2, PACSIN1, CUL1, OCIAD2, DNAJC10, H2BC17, ZNF25, CAPZB, TPD52L2, PPP1R37, RNASE1, HPGDS, BSN, CNPY4, RTL6, KCNS2, MAN1A2, RANBP3,
CCDC9, VIRMA, ARID4A, PCDHA12, PAM, RNF145, TTC23, ZNF23, PGBDF, LUC7L2, SYT1, FAM193A, ABL1, SLC25A53, YME1L1, RBP2, PDSS1, RHOB, TMEM138, RPRD1A, TMEM120B, SHC2, NCDN, RITA1, FLVCR1,
U2AF2, DPP8, LCA5L, HAUS3, LNPK, TMEM68, RHBDL1, SPRYD7, APLP2, DLX4, POP1, GIPC1, LARGE1, RNF113A, DYM, PATZ1, USP7, ARID5B, RPP25, CLBA1, MRPS16, ARIH2, EXOSC10, MYL2, CAMSAP2,
CDK5R1, MRPL55, ABRACL, PDCD2, ENC1, RBM39, YLPM1, TAS2R16, P3H2, NDRG3, MAD2L2, FZD1, TES, GADD45A, CDCA3, BOP1, GNG3, DSN1, FBXO11, ZC3H10, PPARG, NECTIN2, F2RL1, CTU1, SLITRK5,
CAV2, MAP9, CAMTA2, BRSK1, AGPAT4, GPA33, PDCD1LG2, BCOR, FXR1, RASSF3, PPP6R3, RILPL2, CLCA2, RBBP4, EIF4EBP1, APBB3, CCNT1, AIP, KLHL30, LRRC7, BRWD3, GNB5, HSPB7, DNASE1L1, ECHDC1,
NR4A1, IL17RA, ZNF22, TMPRSS11E, CYP4F8, YTHDF1, LOC100130301, AKR1C4, CPSF7, ATP6V1B2, TMEM263, GAL3ST1, ARF3, CCR7, LTB, HNF1B, ICAM2, IL12B, SUSD4, TIE1, WDR43, ACAP1, HLX, TECPR2, CNOT4,
SMG7, CCND1, DLG1, HEBP2, AVIL, KATNAL1, IGFBPL1, BORCS7, RBM7, C11orf68, RTL1, MRPS18C, ASPSCR1, COA8, BBLN, HTRA2, DENND1C, YWHAH, CHRM3, SYTL2, TG, GIMAP6, MAN1B1, VIP, FZD3,
DENND4A, DOP1B, RXYLT1, C5orf34, ZNF180, TREM2, RDM1, THOC3, ACSM3, MRPL40, ADAT1, ARNT2, PREX1, USP4, DUSP9, CHCHD5, RAB17, CNBD2, TLNRD1, URB1, GABRP, TMEM168, FBXW11, DHX32, NUDT16L1,
NCAPG, UBE2G1, KDM5B, MRPL36, PITX1, RGS4, MCL1, AGMAT, FBXL19, ORC6, KDM4B, MAPK4, DNAJB12, RBM15B, EIF1AD, GNRHR, WDR12, KLHL41, EPS8L2, CUL9, DPF1, MINPP1, ARAF, SFTPD, FKBP1A,
CIP2A, SNX9, LTK, FUCA1, CRACR2B, RBM5, LIMD2, TRIM28, OIP5, SMG9, BIRC7, SRPK2, NCOR2, CRPPA, ZNF91, TBC1D31, POLR3H, NCBP1, FAM228A, IP6K1, PTH1R, KIAA1549L, KRIT1, RPL5, RTP4,
ARHGEF2, AMMECR1L, IGFBP6, TTLL1, PAF1, TLCD3A, UBE2M, ARPP19, LRRC57, LTV1, PRKAG1, DDX18, METTL9, BIRC6, ATAD1, SH3GLB2, INPP5D, AGXT, IRGQ, RFLNB, ARHGAP9, ASF1A, DNAJB13, KLHDC1, HSF1,
RARS2, SLC1A2, LOC101928220, LSM6, CFAP276, SEC22A, AGO2, TRA2A, PLEKHA4, PPWD1, JSRP1, MLLT1, IDE, TTC21B, SLC75A1, EPN2, STEEP1, DYNLT5, S1PR4, SYNPO2L, CD7, NSL1, TPR, MRGPRX4, DUSP26,
CATSPER2, TBP, TSGA10IP, SIK2, EZH2, PER1, ZC3H3, STARD8, PANK1, NOTCH1, UQCC2, FAM124A, DZIP1L, DPP3, BOD1L1, RRP7A, CELF3, IGFN1, ADRB1, UGP2, OTX1, CCNG2, CIBAR1, TBPL1, ZFYVE1,
NOP56, LRRC26, RIPPLY3, MEGF8, CA8, STX1A, IL23A, CADM4, GID8, NEIL3, MTARC2, POLR3G, CNEP1R1, PTTG1IP, TADA1, STK25, ABRA, ID2, SLC13A1, SLAMF6, SEC13, GATAD2B, SLC19A3, PNISR, XPO5,
RPUSD1, RCOR1, RD3, FAM78A, CER1, NAGPA, CDC42SE2, ADAM20, ATG4B, HERC3, GGT6, KIF27, KRT12, IGSF5, CTSF, DHX30, MYO9B, GASK1B, SSR4, C8orf74, EFNB1, LIPF, TRPM8, ARHGEF25, PPP1R14D,
WDR62, BRF2, AKAP11, ARHGEF39, KLHL6, SPRED1, FAM171A1, SACK1F, NME3, ITPR2, DTNB, MMP16, ST14, NINJ2, MS4A7, GSC2, IRF2BPL, METTL6, PPM1H, A4GALT, DNAJB5, MRPS17, NDUFAF3, MAP4K1, SPATA2L,
HOXC12, PLXNA2, FHIP2B, IKZF5, FST, CPSF3, ANKRD52, DIS3L2, APBA2, ALX1, TMEM135, CCKAR, ARHGAP45, THNSL2, MRPS34, SDHC, DRC3, BRF1, SNORC, RNF146, SMTNL1, TRAPPC14, PADI4, IL1RAPL1, SAYSD1,
TMEM132D, NMRK2, BKGD, FBXL14, TMBIM4, QRICH1, DYRK1A, GRK4, CLIC1, NUSAP1, ZBTB45, DMTN, KLF5, NIM1K, OLFM1, GGNBP2, POLDIP2, CCT5, FILIP1, GNAZ, SEC61A1, FBXW7, ADAD1, ITGA3, STARD3,
PRICKLE1, ZNF771, NMI, TOMM22, ANKRD12, STAT4, PROCR, RCAN1, LANCL1, ALDH6A1, PDXP, COMMD3, EXT2, ZNF416, DCTPP1, ANGEL1, DONSON, SFXN3, DTX4, HOXB1, DMBT1, LARS1, COPG1, TRIM27, FBN2,
CYLD, TFPT, CAPN5, CTSG, LGALSL, EMILIN1, RAB6A, PCDHB4, UPB1, ZNF282, PER2, DEUP1, SLC27A5, MCRIP2, PCDHGA12, RAB3GAP2, CRISPLD1, ZNF606, MRPL4, NEGR1, CNTROB, GBA2, MED17, PRPF19, TCP11X2,
EHHADH, CBLC, VPS37D, LZIC, LIMCH1, SARS1, CLEC18B, FMC1, EMILIN3, SAFB, SPAG5, RNF114, SYT7, SLC25A20, HYOU1, EBAG9, EDN2, RNF38, NPAS3, C17orf67, VANGL1, IFNAR1, LTB4R, LRRC41, NEURL4,
CATSPERZ, DHH, DNAJC4, DUOXA2, GMEB1, CNIH3, MAP3K11, DYNC1H1, SGSM3, ACTR1B, NAP1L3, PPFIA2, TRUB2, RSPO3, AMZ1, PDE4DIP, NAT14, NPDC1, WDR26, EFCAB6, NRTN, PCK1, TTC8, CABIN1, ALDH9A1,
P2RY12, PDE7A, CYP26B1, TMEM151A, AREG, PNMA2, PIK3R5, SLC46A1, GXYLT1, GLCCI1, LARP1, SRSF6, FBXL20, KPNA6, MRPL18, CCDC22, STAC2, CXCR6, TTBK1, POMGNT1, KNL1, SESN2, IRF2, GAS1, ADCY9,
ZFAND1, FGF8, SSB, THAP1, LIN7A, GCA, RNMT, SUGP2, EVC, COL19A1, TBL1XR1, PCLO, DHPS, DLX3, BOD1, TSPAN5, TAOK1, NWD2, ARCN1, SIRT1, RASAL2, IHH, ROBO3, ERAP1, LECT2,
C11orf86, CYRIB, ESM1, SLC26A9, NCKAP1L, BMP1, TSNAX, GRID1, MLIP, OCSTAMP, VPS26C, NEK6, RMI1, PUM2, SCYL2, VSIG10, CGGBP1, YKT6, CD6, NPEPPS, DEF6, TRIM38, SLC4A11, TRAK2, CSGALNACT1,
ZGPAT, MRPL53, VGF, RAD54L2, SPEF2, KLK5, SLC25A26, PINX1, CA4, PIK3R1, CCDC92, OLFM2, TYRP1, TMEM196, DNASE1L2, PTGIS, ZNF446, FBLN5, PGM5, LIN7B, SELENOK, MADD, USP49, LPIN3, WDR48,
CUEDC1, USP25, MGAT2, PIGA, RNF4, TFAP2B, VPS9D1, ASIC2, MINDY3, SPRY2, RELCH, GGA1, IFRD1, PRRG3, SORL1, KCNH3, TRIM44, SAG, HMX2, SLAIN1, SEC14L1, FOXL1, LIMK1, MBOAT2, ZBTB14,
PRRG4, ATG9A, STAP1, ATP6V1G2, ITPRID1, ART3, WHR1, UNC50, FSCN1, NDUFA8, ANPEP, ARFGAP2, PAK1, MYO9A, SLC23A1, UBE4B, FBXL7, CKAP5, C10orf90, MPIG6B, SP6, GRB7, RFC5, RBM8A, CBY1,
ZCCHC24, B3GNT7, TEX36, SLC46A2, MTMR3, TAF5L, NECTIN3, SULT1B1, ZNF280D, PSMG3, CYB5D1, FIBIN, RALY, HTR3A, METTL3, EDEM2, OLIG2, BRIP1, WDR82, GADD45B, LIFR, GFRA4, SDC3, XIAP, METTL13,
SMPD4, CTH, HEATR5A, TNRC18, RBM10, CDK19, PHKA2, DHX38, ACBD5, SMAD3, ACTA1, TMED7, COMMD4, NUDT12, LMBRD2, ST3GAL5, LIG4, BNIP5, ZEB2, C16orf46, ARHGDIB, TIPE1, SRM, ZBTB42, PAX1,
CDK5RAP2, SMAP1, CTDNEP1, USP30, CNFN, SETD3, TRIM54, MLLT3, MEI4, OR1S1, MED25, DDX5, TMEM45B, CACNB3, NOB1, TRIM9, CELA2A, CD1D, MON1B, PRDM10, FEZF2, KDM2A, SIX1, RRAGD, SAMD8,
SVIL, HSPA4, ARHGAP30, PGS1, APH1A, DDHD1, ERAS, SLC16A7, CD72, TCAF2, HSPA2, PLA2G2E, FUNDC1, WASHC5, PROZ, PLEKHO2, TMEM167B, IFFO1, SH3BP2, MRGPRX3, ZNF286A, GUCY1A1, PARP6, ABCD2, KLHL42,
MET, SEPTIN1, ABHD6, TMEM218, STX6, NLN, ARL6IP5, BLTP3A, TMED6, CLK4, PLPP2, SCAMP4, CD40, POFUT3, ADTRP, LGI1, TMEM144, DDX46, PDHA1, DLGAP3, MRPL30, EPAS1, TPI1, EDEM3, ANKRD42,
AMOTL2, ARID3B, BLM, ALKBH2, PIR, IPO7, FAM133B, SV2B, REN, UBL5, ZC3HAV1, ESYT3, WDR83, JDP2, BIRC2, PRKCSH, RGMB, RTN4IP1, CHMP4C, DBNL, FAM110D, CXCL17, IWS1, TTC7A, MTNAP1,
PEBP1, PEX11G, PAPOLG, SMOX, EVA1C, PDE7B, GTF3C5, OBP2B, TUSC1, MRPL11, PWWP2A, LIME1, KRAS, CD5, LMO1, DUSP6, SLC9A5, TRIM2, TIMM17B, CHKA, CCIN, TMEM42, KIF21B, ZCWPW2, TMEM164,
SIKE1, RPS6KA3, UNC45A, DUSP18, RAD18, POR, HOXD12, USP36, TMEM221, TSPAN15, VCP, NELFE, CCR9, TM4SF5, MRPS24, TSPAN14, INSM1, PPM1L, IL17B, TBC1D7, GOLGA7B, FOXA3, CYREN, MYSM1, C9orf152,
DFFB, GRIA3, TELO2, UBE2B, CEP20, VDR, ENPP2, GNL3, CARMIL2, MTX1, CDC42SE1, TACC3, C1RL, TAB2, MANSC4, EGR2, SLC19A1, ZNF613, SH3TC2, MAP3K12, SEPTIN6, CLEC11A, KRT79, TBC1D22B, EIF3C,
NR2F1, ARNT, APBB1, NTAN1, GPR34, ADAP1, USP20, INPP4A, NOCT, MPZ, SNAP25, PAFAH1B1, EPB41L2, ITGB4, HSCB, SHROOM2, PDCL3, ZSCAN30, INSYN1, SEC24C, LRRC8B, CDCA8, CYP4F2, GPR18, CD19,
ALKBH8, PADI3, ZFYVE27, NUBP1, MXD1, LRRTM4, LDHA, RASAL3, C3orf70, BRD2, GNB1, SLC16A2, SLK, RNF167, ACER3, RAB11B, MTMR12, TMA7, CDH19, MPV17L, NAA35, WNK2, ORAI3, TMEM121B, ASB13,
PHACTR1, NRAS, KRT39, RAB2B, TNFRSF18, TEX30, ZNF436, LRRC4C, SLC1A5, CNTF, MAGI2, TENT2, SNRPD3, GPR132, CACNA1D, RAPGEF1, PIN4, STAM, VPS37A, ZNF410, PDE8B, ARFGAP1, CLMP, MST1R, HBS1L,
HNRNPF, VPS50, LALBA, C2orf76, RBM3, STX12, ZNF43, SPIN1, GATA2, VASN, SENP3, ATP6V0A4, COX20, DGLUCY, GARRE1, ZNF202, SGSM2, TAF11, NR3C1, IL1R2, TMOD4, ZBTB26, NFATC4, HOXB3, SOX8,
CYP39A1, CLDN23, HEXB, ZKSCAN3, RTN4RL1, IGFBP4, ZC3H7B, TRIM50, SLC2A3, KLHL27, SLC33A2, FADD, GORAB, ZNF281, OR7C2, FBXO8, CD300E, YIF1B, SUMO1, SLC39A1, CLINT1, PIGC, SLC25A51, SLC41A2, SPATS2L,
KRT35, MACROD2, GMIP, CCDC71L, LOC728763, HAUS7, SOWAHA, POGLUT1, STK10, NIN, SPAG7, C7orf25, CTPS1, KLF7, MYOZ1, EGFR, SULT1C2, UQCC4, FXYD4, CABLES1, SNX15, HLF, ABHD2, SLC36A2, GRXCR1,
UQCRC1, RXRG, MAPK11, PAK4, STK38, CCDC198, TBC1D10A, TNFRSF19, RPA3, GPR158, EVX1, FCF1, MTBP, SH2D4B, APOBEC4, GOPC, DIPK2A, CHEK1, ZNF507, RAB11FIP3, ZNF664, TAF13, ZNF428, MEGF6, BCL9,
RAB24, TMEM215, ZRANB1, SFMBT1, LRG1, APOB, HIVEP3, MPHOSPH6, H2BC7, PKN3, LRP12, AKT1S1, NLRP3, RGL3, KLF14, PLOD2, DPP7, CCER1, STN1, LRRC32, UBTF, SNTB2, CFAP91, BUD13, TNFRSF13C,
IPO13, DNAJC8, MCM9, UBXN2B, KDM3A, VAMP7, FOXN2, PPP2CA, QSOX2, TBC1D20, LINGO2, CA5A, ZNF382, HECW2, TIGD5, BBIP1, PAQR3, NOAZFP, RNFT1, DMRT2, YWHAZ, GDF2, KIF2C, PRKCZ, CKMT2,
EVPL, PIK3C3, L3MBTL4, MRPS18B, KIF2B, FYN, LPP, ROM1, C1QA, SUGCT, TNS3, CENPM, BCL2L2, SIRAL2, FOXS1, TSC22D1, DRC1, DLG5, CFB, ZC3H18, TUT7, COX14, HSPBAP1, TRDN, IKZF3,
SRPX2, TTI2, ERICH3, FRMD6, TIMM29, YJU2, TEP1, OTUD4, TIMMDC1, PNRC2, KCNJ6, PURB, FCGR2B, PAPOLB, DERL2, DR1, ZNF697, GOLGA4, PRR3, G2E3, MS4A2, SNRNP200, TLX3, IPO5, CFAP184,
HLTF, THAP11, WRNIP1, OCRL, TSPOAP1, TRAPPC6A, ASIC4, ACKR3, QPCT, CALHM6, PDIA5, KRT23, PIH1D1, RAB44, KPNA3, MRTFA, ATF7IP2, RALBP1, MUSTN1, NOL3, RBM20, ADORA2B, MAB21L4, ACSS1, PTPRN2,
CNOT1, ADPRHL1, ORMDL2, TTYH1, RBSN, DPP9, URI1, SSPN, GLIPR1L2, LBR, CYB561A3, ZBED3, BCR, C1QTNF2, TRIM3, SCAMP2, ANGPT1, RARRES1, SSRP1, ZNF148, DLGAP2, NTN4, EXOC4, FAM131B, GFOD1,
ARL8B, PSMC2, HEY1, CIMIP2B, ARHGAP15, TTPAL, CCDC33, EEPD1, CMAS, VGLL3, UBA1, TGFBR1, EVA1A, POLR1G, PPEF2, ABHD16A, ADCK2, ZNF358, CCDC88A, SEPHS2, PCED1B, SLC50A1, DDN, STXBP6, IQGAP3,
SIDT1, MPHOSPH9, OXSM, HHIPL1, PSMB4, PANX1, AGO3, MIEF1, VRK1, MCOLN3, CHRND, ASGR2, ZFAND5, DMWD, COASY, USP18, TTLL11, DAB2, RNF215, PXDN, AURKA, EFCAB14, EID2, PAIP1, MIMS2,
GABRA1, OVOS2P, C1orf52, LCN10, ST18, GK5, PTX3, GNA14, ATF7IP, C15orf40, ACTRT3, FSTL4, SFRP4, EIF3G, PEX13, FYB2, SERP2, USP44, TMEM86A, UNC13D, SQOR, SLC2A13, KHNYN, TRIM31, PIF1,
RBM34, LYRM1, COA5, ADAM32, SEMA6B, CHST15, GSG1L, TESK1, KIFAP3, RAMP1, ZIC3, LPAR5, PDZRN3, CD200R1L, LACTB2, PCDHA6, INHBA, PRR14L, TMEM100, CERS1, EMC2, ZNF646, FOXK1, BPIFC, OTUB2,
UCMA, PRKCB, VAMP5, NINJ1, PPAT, SH3PXD2A, SUDS3, TAF1D, SF3B3, TMIGD1, CENPH, FUT1, SOS1, LPXN, NDUFAF4, RNPC3, ST8SIA2, CCDC18, ZDHHC16, MELK, ZNF471, STON2, TTC13, INTS6, SOX30,
MFAP3, HPS1, TXLNB, IRF2BP1, FANCG, XCL1, KSR1, LRRC39, CLDN14, PLA2G4B, SUPV3L1, RPL21, SMARCC2, F13B, CNR2, MFAP1, ATG4C, RASL11B, CD5L, KIF1C, NFKBID, TTLL4, CLIC3, ADGRL2, XK,
RPAP3, SCRT2, MDH1, IGF2BP3, ANKRA2, NAGK, FGF9, C2orf80, ITPRIPL2, UBE2L6, SCMH1, PSMB8, DLL4, SHB, SAP30BP, FXR2, PCDHAC2, TOR1AIP2, ENPP5, SOAT1, ARHGEF5, EIF2AK2, MPRIP, NUDT9, PCED1A,
CHMP6, C17orf58, TM2D2, CRAT, SPOP, NPHS2, ZNF830, ACVR1C, ARFGEF3, BLOC1S4, CPEB2, MCFD2, PIK3R6, OR51A7, PGGT1B, CHRM1, SLC2A4, UBIAD1, CBX4, MRPL38, DTX2, NANOS2, IL25, KBTBD7, UBE2Q1,
CTNND2, MOGS, SPIN4, TIPE2, CHTF8, ANKZF1, PCK2, PHF8, CTRB2, RALGAPA1, TMCC2, TAPT1, ABCB6, GJA8, ADCY7, CCNJ, YARS2, IL18, RMND1, CDK6, LHX2, OR10S1, PRAG1, MRPL33, SLC10A3,
CALML5, GRIA4, AXDND1, PLK5, PIP5K1C, RAB7A, MLEC, ZNF277, NSG2, PPP1R9B, ITGB7, ZNF585A, SRSF10, APIP, CDK17, KLRD1, PTPRK, IL34, CIC

Gene set: Primary somatosensory area, trunk, layer 1
